Organism: Rattus norvegicus
Source: Rat Genome Database disease ontology annotations
Evidence codes: ISO sequence orthology; ISS sequence or structural similarity

Genes annotated directly (3):
- Pex5 (peroxisomal biogenesis factor 5): ISO from ClinVar PMID:25741868
- Fancd2: ISO from OMIM; ISO from ClinVar PMID:11239453; ISS from MouseDO
- Fancd2os (FANCD2 opposite strand): ISO from ClinVar PMID:11239453

Disease: Fanconi anemia complementation group D2
A Fanconi anemia that has material basis in compound heterozygous or homozygous mutation in the FANCD2 gene on chromosome 3p25.
Identifier: DOID:0111083
Synonyms: FA4; FACD; FAD2; FANCD; FANCD2; Fanconi anemia, complementation group D
Parent terms: is a autosomal recessive disease; is a Fanconi anemia
